Organism: Homo sapiens
Source: miEAA, MNDR precursor

microRNAs (18):
hsa-mir-1180, hsa-mir-611, hsa-mir-511, hsa-mir-1247, hsa-mir-600, hsa-mir-589, hsa-mir-619, hsa-mir-582, hsa-mir-627, hsa-mir-1236, hsa-mir-641, hsa-mir-769, hsa-mir-635, hsa-mir-935, hsa-mir-1287, hsa-mir-662, hsa-mir-545, hsa-mir-654

microRNA set: Pulmonary disease chronic obstructive
